IgA Deficiency
Homo sapiens, Comparative Toxicogenomics Database

Identifier: MESH:D017098

Marker or mechanism genes (4):
- AHI1 (Abelson helper integration site 1): PMID 27723758
- CLEC16A (C-type lectin domain containing 16A): PMID 20694011, 27723758
- IFIH1 (interferon induced with helicase C domain 1): PMID 20694011, 27723758
- PVT1 (Pvt1 oncogene): PMID 27723758
